Organism: Homo sapiens
Source: Probes & Drugs

Targets (12):
- HDAC1 (histone deacetylase 1): biochemical pActivity 5.58
- HDAC10 (histone deacetylase 10): cellular pActivity 4.68
- HDAC11 (histone deacetylase 11): cellular pActivity 4.68
- HDAC2 (histone deacetylase 2): cellular pActivity 4.68
- HDAC3 (histone deacetylase 3): cellular pActivity 4.68
- HDAC4 (histone deacetylase 4): cellular pActivity 4.68
- HDAC5 (histone deacetylase 5): cellular pActivity 4.68
- HDAC6 (histone deacetylase 6): biochemical pActivity 5.27
- HDAC7 (histone deacetylase 7): biochemical pActivity 5.85
- HDAC8 (histone deacetylase 8): biochemical pActivity 5.82
- HDAC9 (histone deacetylase 9): cellular pActivity 4.68
- HDAH: biochemical pActivity 5.66

Compound: PD119859
